GO term: N-acetyllactosaminide beta-1,3-N-acetylglucosaminyltransferase activity
Species: Xenopus tropicalis
Database: Gene Ontology annotations
Description: Catalysis of the reaction: a beta-D-galactosyl-(1->4)-N-acetyl-beta-D-glucosaminyl derivative + UDP-N-acetyl-alpha-D-glucosamine = an N-acetyl-beta-D-glucosaminyl-(1->3)-beta-D-galactosyl-(1->4)-N-acetyl-beta-D-glucosaminyl derivative + H+ + UDP.
Identifier: GO:0008532
Parent terms: is a acetylglucosaminyltransferase activity
Aspect: molecular function
Evidence codes: IBA biological aspect of ancestor; IEA electronic annotation

Genes annotated directly (2):
- b3gnt2 (UDP-GlcNAc:betaGal beta-1,3-N-acetylglucosaminyltransferase 2): enables, IEA
- b3gnt4 (UDP-GlcNAc:betaGal beta-1,3-N-acetylglucosaminyltransferase 4): enables, IBA
